# alanyl-tRNA aminoacylation

Organism: Bos taurus
Source: Gene Ontology annotations
Aspect: biological process
Evidence codes: IEA electronic annotation

The process of coupling alanine to alanyl-tRNA, catalyzed by alanyl-tRNA synthetase. The alanyl-tRNA synthetase is a class-II synthetases. The activated amino acid is transferred to the 3'-OH group of an alanine accetping tRNA.

Genes annotated directly (3):
- AARS2 (alanyl-tRNA synthetase 2, mitochondrial): involved in, IEA
- AARSD1 (alanyl-tRNA synthetase domain containing 1): involved in, IEA
- AARS1 (alanyl-tRNA synthetase 1): involved in, IEA

Identifier: GO:0006419
Parent terms: is a tRNA aminoacylation for protein translation
Child terms with annotated genes: mitochondrial alanyl-tRNA aminoacylation (1)
